Top 500 down genes for SARS-CoV-2 middle-stage infection in human male blood from GSE161731
Homo sapiens, Enrichr library COVID-19 Related Gene Sets 2021

Study: GSE161731
Set type: gene sets from coronavirus studies: infection signatures, host interactors and screen hits
Resource: https://maayanlab.cloud/covid19/

Genes (498):
COMMD6, ZNF431, TET2, A1BG, CREBRF, HERC1, MARCHF6, RSRP1, TOMM7, LY96, SLFN5, AP1S2, COG3, WDR75, NUFIP2, BIRC3, EEF1B2, DDHD1, SACM1L, MTRF1, UBXN4, ZNF514, SLC38A2, RPL31, TMEM126B,
GPBP1, UBN2, GBP4, DNAJC16, CHMP5, SYNE2, EVI2A, MED23, TEP1, ELK4, REL, CCNL1, AFF4, TAF1D, ZBTB14, BLOC1S2, CARD8, PDE3B, FCRL1, TRAPPC6B, ZNF24, ZFYVE16, CEP350, CEP290, TNKS,
SLC30A9, AHNAK, XPO1, OTUD4, KRR1, LUC7L3, USP34, PCF11, TAP2, CEPT1, MYBL1, EPM2AIP1, PHC3, TIAL1, RPL11, EIF4A2, TAOK1, ZNF136, MITD1, NEMF, ANKRD44, ODF2L, BBX, PNISR, DHX36,
TIA1, ATG12, ANGEL2, HIPK3, PHIP, NHLRC2, PRRC2C, SFT2D2, TRMT13, PRR4, RNPC3, RPS27L, CCDC66, ARFGEF1, FRY, SLC20A1, PDCD10, TENT5A, CCNT1, PIKFYVE, DYRK1A, SPATA13, ITGA4, SACS, HECTD1,
GOPC, MAPK8, ZNF292, LRRK2, ZNF160, INTS6L, ATR, IFTAP, SCAF11, ARHGAP12, ZMYM2, KLRK1, ZMYM6, SLF2, RPL7, EXOC5, CMYA5, RPL27, ATP5MGL, HELZ, RICTOR, DDX3X, VPS36, RPL26, SRSF11,
SON, N4BP2L1, ZBTB35, MFSD8, ZFC3H1, UHRF2, CTDSPL2, ARID4A, RELCH, BRD10, VPS13D, ATF7IP, NHLRC3, TRPM7, ANAPC4, ZNF451, CNOT6L, YTHDC2, RPL39, KMT2C, RMP64, CASP8AP2, USP15, ERBIN, MRFAP1L1,
RPL34, CDK6, GCC2, ZNF700, TAF1, NCOA2, RPS15A, BOD1L1, DNAJB14, ATG5, LSM8, HMBOX1, SBNO1, OXNAD1, IRF9, CNTRL, TMA7, AKAP9, MACF1, UVSSA, VEZT, ARID4B, PPIL3, EDEM3, RBBP6,
RANBP2, ZNF22, RSF1, ZNF302, ZFX, SUCO, USP24, CEMIP2, RC3H2, SCLT1, UBR1, MIS18BP1, REV3L, ZNF224, NR2C1, ZNF638, IREB2, PPP1R12A, VPS13B, MGA, LRIG2, MGAT4A, PHF20L1, SHLD2, STX16,
TASOR, ZC3H6, INO80D, RPS17, STARD3NL, COX6C, CEP95, PUM2, MFN1, TTN, LPP, BLTP1, ERMARD, UNKL, UBE2W, BIRC6, AGO3, FAM111A, MDN1, JAK2, ATG2B, SMARCA5, CCDC18, CLK4, C2CD5,
TENT2, ROCK1, TAF11, AFF1, PKN2, DOCK10, ITPR1, ZCCHC10, ZNF195, ZNF217, KLHL9, GOLGA8A, PCGF3, ATRX, IFT20, RPL35A, SH3D19, CYLD, POLK, SH2D1A, MS4A7, SLF1, VPS13A, ANKRD12, RBIS,
CHD1, RPS6KA5, DDX60L, DMXL2, SFMBT2, CD46, ANKRD49, RECQL, ATAD1, UBR5, ETNK1, TPT1, RPS3A, RAB3GAP2, ARAP2, LCOR, N4BP2L2, DOCK11, UTRN, CREBZF, POLR3G, APOL6, CLEC2B, FBXO11, PSMC6,
ZNF644, PNN, HIVEP2, XRN1, KIDINS220, PTPRC, RBM26, MIER1, CLK1, PBRM1, H1-3, PRKACB, BCLAF3, ZNF226, ANKFY1, KIF5B, ARGLU1, CCDC88A, DICER1, ZNF333, SLC15A2, ZFP62, SLC25A16, CHD2, EFR3A,
NLRC5, ZNF770, CCDC82, CMPK1, SORL1, RGS18, PIGL, VCPIP1, GPR65, OGA, UBE3A, PAN3, NSUN6, ZNF736, RPL9, USP16, SRP9, STIM2, ARID2, DDX5, SP110, DENND4C, TRIM33, TNRC6B, TMEM181,
THAP12, RNF213, MON2, IRAK4, SPG11, POGZ, CCNL2, SNX14, TRRAP, FMR1, FBXO3, ZC3H11A, PCMTD1, ASXL2, SEPSECS, GLRX, PDS5A, NIPBL, CEP85L, SRSF7, ZNF83, CLEC2D, RORA, PUM1, ZRANB2,
SETX, HERC4, TUT4, USF3, SMG1, RABEP1, BCLAF1, HMGN3, MED13, PNRC2, PCM1, REV1, CD47, BTAF1, SF3B1, DDX3Y, ZNF776, RPS7, USP25, VPS29, DIP2A, RABGGTB, SLK, GSAP, ZNF655,
NFAT5, MRE11, CLNS1A, OGFRL1, SRSF6, UHMK1, DDI2, RBM39, GCH1, PRPF39, PPP6R3, PHF5A, PATL2, SMCHD1, ZNF430, SMURF2, POGLUT1, POLG2, MAN1A2, ORMDL1, BDP1, EP300, ITSN2, XPO4, METTL3,
UBA6, SIKE1, CCAR1, OGT, WASHC4, GOLGA4, ASH1L, PRP4K, GOLGA8B, PTBP2, KMT2A, ALCAM, NDUFA5, MBNL1, DEK, PFDN4, RPS24, ZBED6, ARFGEF2, NF1, ZMYND11, JMJD1C, PFDN5, ATP2B1, LATS1,
ATOSA, HSDL1, H4C3, BPTF, THOC2, NAA16, DCP2, UFM1, CEBPZ, DYNC1LI2, ZC3HAV1, ITPR2, RBM25, RPL23, ZKSCAN1, SS18L1, BRWD1, PAXBP1, PRKAB2, FAM13B, FRYL, ATM, BIRC2, PPWD1, RBM41,
KRCC1, MLLT10, CUL5, PTAR1, ZBED5, STX2, SLC11A2, RSL24D1, EP400, SRSF10, AMY2B, CCDC14, SLMAP, MTR, SRSF1, FEM1B, KTN1, NKTR, COX7B, GIMAP2, FAM91A1, TRA2A, DMTF1, FNBP4, PABIR2,
EPG5, ATXN7, BAZ2B, MAPKAPK5, HNRNPH1, VPS13C, LNPEP, TMF1, CDC50A, TTC14, CLDND1, HEATR5B, LYST, ESCO1, CPEB2, RREB1, CCDC186, CCNT2, SYNE1, IDI1, CEP192, MYCBP2, SMC5
